Organism: Homo sapiens
Source: Comparative Toxicogenomics Database

Therapeutic target genes (9):
- ADM (adrenomedullin): PMID 9845272
- CAT (catalase): PMID 1887894
- CCK (cholecystokinin): PMID 10422768, 10458643, 11025360, 11787760, 15024038
- EGF (epidermal growth factor): PMID 9324159, 9479624
- EPO (erythropoietin): PMID 20723003
- GHRL (ghrelin and obestatin prepropeptide): PMID 15177919, 16259727
- IAPP (islet amyloid polypeptide): PMID 9286623
- LEP (leptin): PMID 10422768, 11025360, 11787760, 15024038, 16015682
- VGF (VGF nerve growth factor inducible): PMID 20805684

Marker or mechanism genes (10):
- CCK (cholecystokinin): PMID 10422768, 10458643, 11025360, 11787760, 15024038
- IL1B (interleukin 1 beta): PMID 11376495
- MMP9 (matrix metallopeptidase 9): PMID 17603938
- NOS2 (nitric oxide synthase 2): PMID 12481160, 15138204, 19066340
- NOS3 (nitric oxide synthase 3): PMID 19066340
- NRG1 (neuregulin 1): PMID 16357062
- PTGS1 (prostaglandin-endoperoxide synthase 1): PMID 10594344, 19066340
- PTGS2 (prostaglandin-endoperoxide synthase 2): PMID 10594344, 11376495, 12481160, 19066340, 9024292
- TNF (tumor necrosis factor): PMID 15138204
- VEGFA (vascular endothelial growth factor A): PMID 11353854

Disease: Stomach Ulcer
Identifier: MESH:D013276
